Organism: Homo sapiens
Source: Gene Ontology annotations
Aspect: biological process
Evidence codes: IEA electronic annotation; IMP mutant phenotype; ISS sequence or structural similarity

Genes annotated directly (3):
- ATOH7 (atonal bHLH transcription factor 7): acts upstream of or within, IMP PMID:21441919
- PAX2 (paired box 2): involved in, ISS
- TMEM126A (transmembrane protein 126A): involved in, IMP PMID:19327736

Genes annotated directly: involved in, IEA (5):
KCNA2, KCNC1, NKX2-2, LPAR1, KCNC2

Further genes annotated to more specific terms (1):
CHRNB2

GO term: optic nerve development
The process whose specific outcome is the progression of the optic nerve over time, from its formation to the mature structure. The sensory optic nerve originates from the bipolar cells of the retina and conducts visual information to the brainstem. The optic nerve exits the back of the eye in the orbit, enters the optic canal, and enters the central nervous system at the optic chiasm (crossing) where the nerve fibers become the optic tract just prior to entering the hindbrain.
Identifier: GO:0021554
Synonyms: cranial nerve 2 development; cranial nerve II development
Parent terms: is a cranial nerve development
Child terms with annotated genes: optic nerve morphogenesis (2); optic chiasma development (1)
